GO term: formation of translation preinitiation complex
Species: Homo sapiens
Database: Gene Ontology annotations
Description: The joining of the small ribosomal subunit, ternary complex, and mRNA.
Identifier: GO:0001731
Synonyms: formation of translation pre-initiation complex; translation preinitiation complex assembly
Parent terms: is a protein-RNA complex assembly; part of cytoplasmic translational initiation
Aspect: biological process
Evidence codes: IBA biological aspect of ancestor; IDA direct assay; IEA electronic annotation; IMP mutant phenotype

Genes annotated directly (8):
- DENR (density regulated re-initiation and release factor): involved in, IDA PMID:20713520
- DHX29 (DExH-box helicase 29): involved in, IMP PMID:23047696
- EIF2D (eukaryotic translation initiation factor 2D): involved in, IDA PMID:20713520; IEA; IBA
- EIF2S2 (eukaryotic translation initiation factor 2 subunit beta): involved in, IBA
- EIF2S3 (eukaryotic translation initiation factor 2 subunit gamma): involved in, IBA
- EIF2S3B (eukaryotic translation initiation factor 2 subunit gamma B): involved in, IBA
- MCTS1 (MCTS1 re-initiation and release factor): involved in, IDA PMID:20713520
- MTIF2 (mitochondrial translational initiation factor 2): involved in, IDA PMID:36629253
